Vogt-Koyanagi-Harada disease
Homo sapiens, Orphanet rare diseases and associated genes

A rare bilateral granulomatous panuveitis characterized by an acute phase with serous retinal detachments associated with neurological (meningitis) and auditory alterations which, in case of delayed (>3-4 weeks) or insufficient treatment, evolves into a chronic phase with chronic anterior uveitis and retinal atrophic lesions (Dalen-Fuchs nodules and sunset glow fundus) associated with dermatological alterations. The disease is marked by increased choroidal inflammatory activity.

Identifier: ORPHA:3437
Parent terms: is a Rare neuroinflammatory or neuroimmunological disease; is a Panuveitis; is a Rare inflammatory choroidal disorder; is a Syndromic cataract

Associated genes (3):
- FAS (Fas cell surface death receptor): major susceptibility factor, PMID:26136352
- HLA-DRB1 (major histocompatibility complex, class II, DR beta 1): major susceptibility factor, PMID:25382027
- PTPN22 (protein tyrosine phosphatase non-receptor type 22): major susceptibility factor, PMID:24816862
